GO term: kinase inhibitor activity
Species: Saccharomyces cerevisiae S288C
Database: Gene Ontology annotations
Description: Binds to and stops, prevents or reduces the activity of a kinase.
Identifier: GO:0019210
Parent terms: is a enzyme inhibitor activity; is a kinase regulator activity
Child terms with annotated genes: protein kinase inhibitor activity (18)
Aspect: molecular function
Evidence codes: IBA biological aspect of ancestor; IDA direct assay

Genes annotated directly (1):
- GAL80 (transcription regulator GAL80): enables, IDA PMID:18957435; IBA

Further genes annotated to more specific terms (18):
BCY1, CDC6, CIP1, CKB1, CKB2, FAR1, GCN2, GIR2, GPB1, GPB2, ISC10, LRE1, MAK11, MMS21, PHO81, SIC1, SPL2, YIH1
